Organism: Candida albicans SC5314
Source: Gene Ontology annotations
Aspect: biological process
Evidence codes: IEA electronic annotation

Genes annotated directly (1):
- SKP1 (SCF ubiquitin ligase subunit): acts upstream of or within, IEA

Further genes annotated to more specific terms (7):
ADA2, CAALFM_C207530CA, HHO1, HOG1, RAD3, RAD50, SIR2

GO term: regulation of DNA recombination
Any process that modulates the frequency, rate or extent of DNA recombination, a DNA metabolic process in which a new genotype is formed by reassortment of genes resulting in gene combinations different from those that were present in the parents.
Identifier: GO:0000018
Parent terms: is a regulation of DNA metabolic process
Regulates: regulates DNA recombination
Child terms with annotated genes: regulation of mitotic recombination (1); regulation of reciprocal meiotic recombination (4); negative regulation of DNA recombination (2); positive regulation of DNA recombination (2); regulation of DNA recombination at telomere (1)
